# Zbtb46 (zinc finger and BTB domain containing 46)

Organism: Mus musculus
Source: DoRothEA, low-confidence levels D and E
Confidence scale: A (highest, curated) to E (lowest, predicted from motifs or co-expression)

Confidence E, positive mode of regulation (589):
1700003E16Rik, 1700102P08Rik, 6820408C15Rik, 9930012K11Rik, Aatk, Abca2, Abcd4, Abhd17a, Abhd6, Abi2, Ablim3, Abtb1, Acap3, Acd, Actr1b, Acvrl1, Adam15, Adamts10, Adamts13, Adamts7, Adcy4, Adcy6, Add1, Adgrf5, Adissp,
Afap1l1, Afap1l2, Ager, Ahdc1, Aif1l, Akna, Als2cl, Ankle1, Ankrd10, Ankrd13b, Ankrd13d, Ano2, Apoa1, Aqp7, Arap3, Arhgap19, Arhgap27, Arhgap29, Arhgap31, Arhgap33, Arhgap4, Arhgef1, Arhgef15, Arhgef17, Arhgef2,
Arhgef40, Arrdc1, Arvcf, Asgr1, Atn1, Atp2a3, Atp8b3, Avpr2, B3gnt9, Bacc1, Bahcc1, Baiap3, Bcam, Bcl6b, Bok, Bricd5, Bst2, Btbd6, Btnl9, C130074G19Rik, C2cd2, C2cd4c, Cabin1, Cacfd1, Cacnb1,
Camkk2, Capn10, Carmil2, Caskin2, Castor1, Cavin1, Cbfa2t3, Cbln3, Cbx2, Ccdc188, Ccdc68, Ccdc88c, Ccdc92, Ccm2l, Ccnd3, Ccr10, Cd34, Cd36, Cd99l2, Cdh15, Cdh24, Cdh5, Cdkn1c, Cenpt, Cep131,
Chka, Chst12, Chst14, Cldn15, Cldn9, Clec11a, Cmtm3, Cnga1, Col11a2, Col27a1, Col5a3, Cox4i2, Cplx1, Cpne2, Cracr2b, Cramp1, Crip2, Crtc1, Crygs, Csf1, Csk, Ctbp1, Ctif, Cygb, Cyhr1,
Cyp46a1, Cyyr1, Dab2ip, Dcbld1, Ddah2, Def8, Dele1, Dennd2a, Dennd4b, Dennd6b, Dffb, Dgat1, Dgcr6, Dgkz, Dipk2b, Dlg4, Dll1, Dmpk, Dnmt3a, Dock6, Dok1, Dok4, Dtx3, Ebf3, Ebf4,
Echdc2, Efcc1, Efemp2, Efnb1, Egfl7, Egfl8, Egln2, Elfn1, Elmo1, Eng, Epor, Esam, Etl4, Eva1b, Exoc3l, Extl1, Fam162b, Fam167b, Fam171a1, Fam229a, Fastk, Fbxl12, Fbxl6, Fcgrt, Fes,
Fgd1, Fgd5, Fgf17, Fgfr4, Fgfrl1, Fhip2b, Fhod1, Fli1, Flt3l, Flt4, Fmnl3, Foxs1, Frmd3, Fscn1, Fut1, Fxyd2, Fxyd6, Fzd4, Gab3, Gabbr1, Gal3st1, Galt, Garre1, Gas2l1, Gas6,
Gata2, Gata3, Gatd1, Gbgt1, Gdi1, Gdpd3, Gdpd5, Gfod1, Ggt7, Ghdc, Gipc3, Git1, Gjc1, Glis2, Glyctk, Gnb3, Gng11, Gng7, Gpr153, Gprc5b, Gprc5c, Gps2, Gpsm1, Grip2, Hcn3,
Hdac10, Hdac7, Hecw2, Heg1, Hey2, Hgfac, Hid1, Higd1b, Hip1, Hip1r, Hlx, Hoxb3, Hpcal1, Hs3st1, Hsd17b3, Hspa12b, Hvcn1, Icam2, Iffo1, Il11ra1, Il11ra2, Il15ra, Il27ra, Impdh1, Inf2,
Inpp5e, Inppl1, Iqsec1, Iqsec3, Irf4, Irgq, Iscu, Isyna1, Itpkb, Itpr3, Izumo1, Jag2, Jdp2, Kank3, Kat2a, Kcnc4, Kcnd1, Kctd15, Kif26a, Klc1, Klhl3, Kptn, Lamb2, Lcat, Ldb2,
Ldha, Lhx6, Lime1, Lims2, Lmf2, Lmo2, Loxl3, Lrrc45, Lrrc4b, Lrrc71, Lrrc8c, Ltbp3, Lyl1, Lzts2, Map3k11, Map3k12, Map4k2, Mapk11, Mapk12, Mapk8ip1, Matcap1, Mbd3, Mcrip2, Mdc1, Men1,
Metrn, Mfng, Mgat3, Mgat4b, Mgll, Mib2, Mical1, Mier2, Mllt6, Mmp15, Mmrn2, Mov10, Mrpl38, Mtg2, Mug1, Mug2, Mus81, Mxd4, Myct1, Myh7b, Myo15a, Myo15b, Naprt, Nat14, Nckap5l,
Neil1, Nek3, Nes, Neurl1b, Ngf, Nherf2, Nipal3, Nisch, Nlgn2, Nlrp1a, Nlrp1b, Nme3, Nol4l, Nostrin, Notch1, Nova2, Npdc1, Nqo2, Nr1h3, Nr2f6, Nrbp2, Nrf1, Nrg2, Nthl1, Nudt16l1,
Nynrin, Oaz2, Obscn, Ogg1, Orai2, Osbpl7, P3h4, Pacs2, Pald1, Palm, Parp10, Parp12, Paxx, Pcbp4, Pcdh12, Pcgf2, Pcsk4, Pctp, Pear1, Pgghg, Phldb1, Phlpp2, Pias4, Piezo1, Pik3r3,
Pisd, Pitpnm2, Pkd1, Pkn1, Pkn3, Pla2g4c, Plcb3, Plcg1, Plekhg2, Plekhg5, Plekhh3, Plxnb2, Plxnd1, Pnma8b, Podxl, Polb, Pou6f1, Ppfia3, Ppm1f, Ppm1m, Ppp1r13b, Ppp1r16b, Ppp1r26, Ppt2, Prcd,
Prdm16, Prickle4, Prkd2, Prr14, Prr29, Prrt1, Ptch2, Ptgr3, Pth1r, Ptov1, Ptprb, Ptprn2, Pxn, Qrich2, Qtrt1, Rab11fip3, Rac3, Ramp2, Rapgef1, Rapgef3, Rasgrf2, Rasgrp2, Rasip1, Rbm4b, Ret,
Rfng, Rftn2, Rgl2, Rgl3, Rgs11, Rgs12, Rgs6, Ripor1, Rnf125, Rnf144a, Rnf166, Rnf207, Rnf215, Rnpepl1, Robo3, Robo4, Rpp25, Rps6ka4, Rras, Rusc1, Samd14, Scamp4, Scarf1, Scarf2, Scn1b,
Scn4a, Scrn2, Scx, Sema3f, Sema3g, Sema4c, Sema4f, Sema4g, Sema5b, Sema6c, Sfi1, Sfxn3, Sh2b3, Sh2d3c, Shank3, She, Shf, Shfl, Shroom1, Shroom4, Sigirr, Sin3b, Sipa1, Six5, Ski,
Slc12a4, Slc12a7, Slc12a9, Slc17a7, Slc25a42, Slc26a10, Slc26a11, Slc27a1, Slc27a3, Slc35g2, Slc46a1, Slc75a1, Smad6, Smarcd3, Smo, Sncg, Sorbs3, Sox13, Sox18, Sox8, Spaca6, Sptan1, Sptbn1, Srrm3, Ssbp4,
St3gal2, St3gal5, Stard3, Stard8, Stk11, Stk25, Stmn3, Strn4, Stx1a, Sycp2, Taf1c, Tal1, Taok2, Tas1r3, Tbc1d13, Tbcd, Tbkbp1, Tbx2, Tbx3, Tcea2, Tcf15, Tcf3, Tcf7l1, Tdrp, Tecpr1,
Tek, Thsd1, Tie1, Tinagl1, Tjap1, Tk2, Tle2, Tle5, Tmc6, Tmc7, Tmc8, Tmco4, Tmem120b, Tmem121, Tmem201, Tmem204, Tmem255b, Tmem273, Tmem44, Tmem74b, Tmem88, Tnfaip8l1, Tnfrsf14, Tnfrsf25, Tnfrsf4,
Tns2, Tor4a, Trib2, Trim25, Trim3, Trim65, Triobp, Trp53i13, Tspan14, Tspan4, Tspan9, Ttc28, Ttyh2, Tubgcp6, Uckl1, Unc119, Urgcp, Ushbp1, Vamp1, Vamp5, Vash1, Wdr13, Whrn, Wtip, Zc3h7b,
Zdhhc14, Zdhhc8, Zfp13, Zfp362, Zfp382, Zfp423, Zfp467, Zfp523, Zfp786, Zfp84, Zfp92, Zfta, Zfyve28, Zmiz2
